transferase activity, transferring nitrogenous groups
Homo sapiens, Harmonizome dataset GO Molecular Function Annotations 2015

Catalysis of the transfer of a nitrogenous group from one compound (donor) to another (acceptor). (Gene Ontology, GO_0016769)

Link: http://amigo.geneontology.org/amigo/term/GO:0016769
Set type: molecular function

Genes (23):
OAT, PHYKPL, GOT1, ABAT, GATM, GFPT2, KYAT1, KYAT3, GFPT1, AMT, AGXT, GOT1L1, ETNPPL, AADAT, AGXT2, BCAT1, PSAT1, GPT2, BCAT2, GPT, TAT, GOT2, GAPDH
